retinal ganglion cell axon guidance (GO:0031290)
Homo sapiens, miEAA, GO Annotations indirect mature

microRNAs (59):
- hsa-miR-1-3p
- hsa-miR-1237-3p
- hsa-miR-124-3p
- hsa-miR-1248
- hsa-miR-1250-3p
- hsa-miR-1253
- hsa-miR-1264
- hsa-miR-1279
- hsa-miR-128-3p
- hsa-miR-130b-5p
- hsa-miR-145-5p
- hsa-miR-148a-3p
- hsa-miR-148b-3p
- hsa-miR-152-3p
- hsa-miR-153-5p
- hsa-miR-16-5p
- hsa-miR-181a-5p
- hsa-miR-186-5p
- hsa-miR-192-5p
- hsa-miR-205-5p
- hsa-miR-206
- hsa-miR-215-5p
- hsa-miR-218-5p
- hsa-miR-26a-5p
- hsa-miR-3124-3p
- hsa-miR-320a-3p
- hsa-miR-323a-5p
- hsa-miR-330-3p
- hsa-miR-335-5p
- hsa-miR-338-3p
- hsa-miR-338-5p
- hsa-miR-342-5p
- hsa-miR-3680-3p
- hsa-miR-4279
- hsa-miR-450b-5p
- hsa-miR-452-3p
- hsa-miR-4731-3p
- hsa-miR-4753-3p
- hsa-miR-4801
- hsa-miR-483-5p
- hsa-miR-507
- hsa-miR-514a-3p
- hsa-miR-514b-3p
- hsa-miR-518a-5p
- hsa-miR-526b-5p
- hsa-miR-527
- hsa-miR-548aw
- hsa-miR-557
- hsa-miR-5696
- hsa-miR-578
- hsa-miR-579-3p
- hsa-miR-580-3p
- hsa-miR-627-3p
- hsa-miR-664b-3p
- hsa-miR-6770-5p
- hsa-miR-6844
- hsa-miR-6868-3p
- hsa-miR-8084
- hsa-miR-9-5p
